Organism: Homo sapiens
Source: Harmonizome dataset CTD Gene-Disease Associations
Set type: disease
Association: gene-disease associations by manual literature curation
Measurement: association by literature curation

Genes (173):
CYP17A1 INS REN TNF CASP3 NPPA IL6 VEGFA IL1B TGFB1 AGT FOS EDN1 CCL2 MAPK1 MAPK3 BCL2 BAX PTGS2 NOS2 NOS3 AKT1 TP53 ICAM1 IFNG
SOD2 IL10 NPPB ABCB1 SLC22A1 MPO CASP9 FAS CXCL8 CAT NGF FASLG JUN SERPINE1 EGR1 ADRB1 CASP8 SLC22A9 IGF1 MYC DDIT3 HMOX1 STAT3 GSK3B IL1A
CXCL1 SPP1 RELA NFKBIA BCL2L1 GCG IL4 VCAM1 CYP3A4 PLAT BAD FGF2 MMP9 HIF1A CYP2C8 SLC22A2 TIMP1 CDKN1B CCL3 MMP2 MYH7 CALCA MAPK8 CYP2C9 CLU
PPARG IL2 CXCL2 SOD1 ACE PPARA CXCL10 NR3C1 NOS1 SLC22A7 ADRB2 CYBA CYCS ALB SLC22A3 NFKB1 POMC ACE2 CDKN1A LEP TAC1 PTGS1 HSPA5 PRL ADAMTS1
KNG1 BDNF CCN2 ABCC1 ABCC3 NR3C2 VIM UGT2B7 SLC22A5 SGK1 PPARGC1A XBP1 PARP1 GADD45A ABCC2 SLC22A11 AGTR1 CDK2 APP ABCB11 SELP LTA GSTT1 THBS1 CCL5
BDKRB2 CCND1 CAPN2 SLC15A1 SAT1 NFE2L2 PPP1R15A EGFR KLK1 F3 CDH1 CYP11B2 ATF4 FOXO1 ACTA2 RB1 UGT1A8 IFRD1 EGF PCNA GCLC IL12B CSF2 SLC22A6 BIRC3
SPARC CREB1 JUND PPARD AQP2 HSPA8 PENK PKM PTK2 SELL IL5 RAC1 CYBB TLR4 BIRC5 BIRC2 SLC12A1 ASNS SLC12A3 FKBP1B IRS1 CEBPB UGT1A9

Gene list: Hyperkalemia
An abnormally increased potassium concentration in the blood. (Human Phenotype Ontology, HP_0002153)
Link: http://ctdbase.org/detail.go?type=disease&acc=MESH:D006947
